Human adenovirus 18 CR1-beta protein (gene: E3)
Homo sapiens, Enrichr library Virus-Host PPI P-HIPSTer 2020

Set type: human proteins that interact, or are predicted to interact, with a virus or viral protein
Resource: http://phipster.org/

Genes (598):
RAP2C, ULBP3, CD300C, EDIL3, IQUB, RCC1, FGFRL1, C3, VEGFA, CHL1, LAIR2, NFAM1, PIPSL, SCN3B, FCMR, RAB9B, ITIH2, MYBPHL, LRFN4, CCL19, RAB13, HMCN1, STAT1, PTPRQ, SFN,
NEDD8, CD28, LMO2, CEACAM21, KALRN, CSF1R, TRGC1, PLCG1, B2M, TREML4, IL20RA, COCH, BAG6, HSPA4, UBD, RERG, IGFBP7, PILRA, PSG3, PAPLN, IGSF1, FCRLB, ARF6, PDCD1LG2, CCL8,
TLR3, GNB2, CCL7, ITGA11, PIK3R1, CEACAM4, NECTIN3, HLA-DRA, KIR2DL2, L1CAM, THY1, RAB11B, PSG1, VEGFB, SIRPD, REM2, BCAN, MEX3C, HMCN2, CLMP, NCAN, ESR1, VIT, SLAMF9, RHEB,
VSTM2L, MYOM3, LYZ, MPZL3, PAN2, VSIG1, SCN1B, SIRT1, CLCN2, RAB10, PSG6, NCR1, UQCRFS1, KIR3DL1, SH2D7, CEACAM19, RAB7A, VARS1, RAP1B, HLA-H, CD300A, CCL3, KIR2DL3, PSG9, CCL4L1,
HLA-DQA2, ILDR1, NECTIN4, PSG5, TREM2, BCAM, OBSCN, SMAD3, CXADR, SPACA3, CD226, HLA-A, FCGR2C, CD96, HLA-DQB2, LRRC24, CD200R1L, TNFRSF10B, LSAMP, KIR3DS1, AMY1A, TDRD3, DNAJC27, FGFR4, IGSF8,
CD244, NRP2, NECTIN2, JAM3, HYAL3, ERAS, HLA-DOA, DYNLL1, YWHAG, APP, TTN, CLCN4, RPS27A, TP53, YWHAB, EVL, CALR, HEPACAM, CD8A, CLCN5, NEGR1, ERBB4, ULBP2, ALPK3, FCGR2A,
DTX3, NPM1, CD1C, KIR2DS1, PDGFRL, PDCD1, PLAUR, SPAM1, CACNA2D4, CRLF2, CD300LD, HLA-DRB3, CADM3, RAD23B, MILR1, SH2D6, TRIM28, MYOT, BACE2, ITGA2, RAET1L, HEPACAM2, IZUMO1, CCL4, KIRREL1,
VSTM1, SRPK2, MPZL2, NKIRAS1, HSPA5, RRAD, NPHS1, HAVCR2, MYBPC3, SIGLEC12, ENAH, TREML2, CNTN5, TIE1, CCL11, CD4, COL12A1, UBL4B, SMN1, PSG11, CEACAM16, DIRAS3, VCAM1, LRRN4CL, ICAM1,
CD79B, MGMT, VSIG8, KIR2DL1, ATP1B1, SIGLEC1, SPACA5, TRBC2, CTLA4, TAPBPL, GSK3B, VWA2, ITGAD, FGF13, YWHAE, BTNL10P, SCN4B, SIGLEC11, TIGIT, LYZL4, RAB27A, SUMO1, HAVCR1, MFGE8, LYZL1,
TRGC2, PSG4, CLCN3, ARRB2, CD274, CBX3, ERBB3, PTGFRN, IGSF22, MYOM1, ARHGEF4, ARL8B, RAB24, CD2, RAB6A, TNNI1, HLA-F, SIGLEC16, CD83, MYOM2, CCL2, PHKG2, ICAM2, CRTAM, VSIG10,
KIR2DL5B, MCAM, RAB6C, NID1, TRA, FLNA, PDGFRB, RAP2B, LILRB5, UNC5A, VCPIP1, LILRB3, RAB1B, CADM2, COL6A3, YWHAH, ROR2, TRDC, PTPRD, MRAS, NRCAM, KAZALD1, ADGRA3, IGSF6, SIRPB2,
ARHGEF11, RRAS, IGSF11, VWF, SIGLECL1, IL1RAPL1, PSMD4, TMEM81, Q6P2N6, AMY2B, IL18RAP, FCRLA, PTPRU, IL1RAP, RAB44, SIRPG, ADGRA2, CCL24, CSNK2A1, TRBC1, KCNJ16, ITGA4, UBQLN4, TNF, CNTN6,
UBQLN1, KCNS3, RASL11B, UBB, IL1R2, REM1, YWHAQ, BTNL9, BTN3A2, LY9, EGFR, ITGB5, EIF2AK2, PALLD, SDE2, VSTM2B, SPTAN1, F5, RABL2B, LILRA1, SLAMF7, TRBV12-3, KIR2DS4, FGFR1, KIR3DL3,
STMN4, RHOT2, VWA3A, TRGV3, HRAS, AEBP1, ITGB1, CD200R1, TMIGD1, COL21A1, PRKD2, MUSK, MATN4, PSG2, IGSF9, BAG3, CD8B, DIAPH1, SCN2B, CEACAM1, CD200, CD300E, UNC5C, GEM, SIGLEC15,
ISG15, COL28A1, TNFRSF1A, SUMO2, CLCA4, ITGB4, IL40, PTPRF, VSIG4, LILRB2, ICOS, FLT4, NRP1, MOG, ADRB2, KIR3DX1, ALB, PSG7, RIT2, RAB6B, EZR, MSN, LYZL6, HLA-B, CDK2,
HAPLN2, VWA1, KIT, VSTM5, ULBP1, PDGFRA, RS1, RAB31, HAPLN1, CEACAM18, LY6G6F, MATN3, FGFR2, FYN, TERF2, KIR3DL2, MAG, PDE4D, RAB1C, NID2, A8MT79, CLCN6, RAB19, CDC42, IGSF9B,
LILRB4, FLT1, PRTG, COL6A5, TARS1, PTPRS, F3, CLCN1, ELAVL1, MYBPC2, SDK2, RAB34, FLNB, IGF1R, ROBO1, OBSL1, GNAL, HLA-DPA1, LYZL2, EPHA7, NRG2, BTN2A1, HLA-DRB4, CD300LG, RAB5C,
NECTIN1, ROS1, SPEG, MYLK, INSRR, BTN2A2, EP300, TIMD4, HYAL4, NRAS, A1BG, ITGA1, PFAS, LALBA, MYBPC1, PXDNL, SQSTM1, LILRA2, VSIG2, PCSK9, UQCRFS1P1, FGF2, IGSF3, F11R, WFIKKN1,
CNTN4, IFNGR1, YWHAZ, KIR2DS2, LILRA5, SPTBN2, IL6ST, FLNC, RIN1, LIFR, HHLA2, PGF, SIRPA, AZGP1, HAPLN4, CD40LG, RHOC, NEXN, FNDC5, RALA, RAET1G, CD48, VCP, NPTN, IGLON5,
GPA33, BTN1A1, DSCAM, SIGLEC8, ROBO2, AXL, MPZ, HLA-DRB1, THPO, PFDN4, TMIGD2, BRCA1, RASEF, DCBLD2, SIRPB1, KCND3, FSCN2, IGFN1, HYAL2, RABEP1, CD84, EPOR, PTPRB, TARM1, KDR,
ITGAE, ESAM, SIGLEC6, UBC, SLAMF8, CD79A, HLA-DMA, VTCN1, ERBB2, KCNQ2, PTPRC, COL6A1, ILF3, CLCN7, INSR, RAB18, CCL3L1, ALPK2, SRC, FMNL1, STAT3, CADM4, VPREB3, RAB1A, RASL12,
COL6A6, HLA-C, ITIH5, IGDCC3, KRAS, GNB1, PRNP, CD7, TERF1, PSME3, TRB, IGSF5, MATN1, PILRB, RAB3A, CD101, INTS6L, SLAMF6, NRG1, PXDN, BSG, AMY2A, STX12, FCAMR, BTNL3,
GRB2, CD3E, HFE, SIGLEC9, BTN3A1, WASF1, RAB5A, GTF2H2, RRAS2, HLA-E, IL1B, KIR3DP1, ITGA10, CADM1, JAM2, RAB4A, CEACAM6, COL22A1, HSPG2, FCGR1BP, RAET1E, FN1, RAP2A, MYPN, NCR2,
CD80, VSTM4, HLA-G, DAAM1, RAP1A, MXRA8, LILRB1, UBQLN3, RAPH1, MPZL1, DCC, DMBT1, PTPRT, KIR2DS5, CXCL5, KIR2DS3, DSCAML1, ICOSLG, ITIH4, RRAGD, PSG8, CCL14, FASLG
